Phenotype: relative cell cycle timing defective early emb
Species: Caenorhabditis elegans
Database: WormBase phenotype annotations
Description: Relative cell cycle timing during the first four cell divisions is aberrant.
Identifier: WBPhenotype:0001120
Parent terms: is a cell cycle timing defective early emb
Child terms with annotated genes: exaggerated asynchrony early emb (32); reversed asynchrony early emb (2); synchronous second division early emb (19); ABa ABp EMS synchronous division early emb (9); P2 EMS synchronous division early emb (9)

Genes whose perturbation gives this phenotype (110):
- aatf-1 (Protein BFR2): (RNAi) WBPaper00064339
- afd-1 (Afadin;FHA domain-containing protein;PDZ domain-containing protein): (RNAi) WBPaper00064339
- aho-3 (Alpha/beta hydrolase domain-containing protein aho-3): (RNAi) WBPaper00064339
- aspm-1 (Calponin-homology (CH) domain-containing protein): (RNAi) WBPaper00064339
- bub-1 (Mitotic checkpoint serine/threonine-protein kinase bub-1): (RNAi) WBPaper00064339
- C53H9.2 (Large subunit GTPase 1 homolog): (RNAi) WBPaper00064339
- ccpp-1 (Cytosolic carboxypeptidase 1): (RNAi) WBPaper00064339
- cdc-25.1 (M-phase inducer phosphatase cdc-25.1): (RNAi) WBPaper00064339
- cdc-48.3 (ATPase family protein 2 homolog): (RNAi) WBPaper00064339
- cdc-5L (Cell division cycle 5-like protein): (RNAi) WBPaper00064339
- cdc-7 (non-specific serine/threonine protein kinase): (RNAi) WBPaper00064339
- cel-1 (mRNA guanylyltransferase): (RNAi) WBPaper00064339
- cerk-1 (Ceramide kinase 1): (RNAi) WBPaper00064339
- cey-2 (CSD domain-containing protein): (RNAi) WBPaper00064339
- chd-7 (Chromodomain and Helicase Domain protein): (RNAi) WBPaper00064339
- ciao-1 (putative cytosolic iron-sulfur protein assembly protein CIAO1 homolog): (RNAi) WBPaper00064339
- cir-1 (CBF1-interacting co-repressor CIR N-terminal domain-containing protein): (RNAi) WBPaper00064339
- csnk-1 (Casein kinase I gamma): (RNAi) WBPaper00064339
- cye-1 (G1/S-specific cyclin-E): (RNAi) WBPaper00064339
- daf-25 (Dauer abnormal formation protein 25): (RNAi) WBPaper00064339
- dhs-4 (Short-chain dehydrogenase/reductase 3): (RNAi) WBPaper00064339
- did-2 (Charged multivesicular body protein 1b): (RNAi) WBPaper00064339
- div-1 (DNA polymerase alpha subunit B): (allele) WBPaper00003469
- dnj-21 (Mitochondrial import inner membrane translocase subunit TIM14): (RNAi) WBPaper00064339
- drh-3 (Helicase ATP-binding domain-containing protein): (RNAi) WBPaper00064339
- dxbp-1 (DNA/RNA-binding protein Kin17 WH-like domain-containing protein): (RNAi) WBPaper00064339
- ears-1 (glutamate--tRNA ligase): (RNAi) WBPaper00064339
- eif-4A3 (RNA helicase): (RNAi) WBPaper00064339
- eif-6 (Eukaryotic translation initiation factor 6): (RNAi) WBPaper00064339
- F25H2.12 (Methyltransferase domain-containing protein): (RNAi) WBPaper00064339
- F25H2.14 (ncRNA): (RNAi) WBPaper00064339
- F30A10.9 (PIN domain-containing protein): (RNAi) WBPaper00064339
- F31C3.6 (Shavenoid isoform B-like N-terminal domain-containing protein): (RNAi) WBPaper00064339
- gld-1 (Female germline-specific tumor suppressor gld-1): (RNAi) WBPaper00064339
- gpc-2 (G protein gamma domain-containing protein): (RNAi) WBPaper00064339
- gst-43 (maleylacetoacetate isomerase): (RNAi) WBPaper00064339
- hgo-1 (Homogentisate 1,2-dioxygenase): (RNAi) WBPaper00064339
- him-1 (Structural maintenance of chromosomes protein 1): (RNAi) WBPaper00064339
- hmbx-1 (Homeobox-containing protein 1): (RNAi) WBPaper00064339
- hmp-2 (Armadillo/beta-catenin-like repeat protein;Beta-catenin-like protein hmp-2): (RNAi) WBPaper00064339
- hrpr-1 (RRM domain-containing protein): (RNAi) WBPaper00064339
- hsf-1 (Heat shock transcription factor hsf-1): (RNAi) WBPaper00064339
- iars-2 (isoleucine--tRNA ligase): (RNAi) WBPaper00064339
- jmjc-1 (Bifunctional lysine-specific demethylase and histidyl-hydroxylase NO66): (RNAi) WBPaper00064339
- K10C3.4 (Transmembrane protein 98): (RNAi) WBPaper00064339
- klp-15 (Kinesin motor domain-containing protein): (RNAi) WBPaper00064339
- klp-16 (Kinesin motor domain-containing protein): (RNAi) WBPaper00064339
- lbp-6 (Fatty acid-binding protein homolog 6): (RNAi) WBPaper00064339
- let-355 (RNA helicase): (RNAi) WBPaper00064339
- let-49 (Mediator of RNA polymerase II transcription subunit 7): (RNAi) WBPaper00064339
- let-526 (ARID domain-containing protein): (RNAi) WBPaper00064339
- lin-53 (putative histone-binding protein lin-53): (RNAi) WBPaper00064339
- lmn-1 (Lamin-1): (RNAi) WBPaper00064339
- lsm-6 (U6 snRNA-associated Sm-like protein LSm6): (RNAi) WBPaper00064339
- maco-1 (Macoilin): (RNAi) WBPaper00064339
- mdt-18 (Mediator of RNA polymerase II transcription subunit 18): (RNAi) WBPaper00064339
- msh-6 (DNA mismatch repair protein): (RNAi) WBPaper00064339
- mus-101 (BRCT domain-containing protein): (RNAi) WBPaper00064339
- ncbp-2 (Nuclear cap-binding protein subunit 2): (RNAi) WBPaper00064339
- ndua-13 (NADH dehydrogenase): (RNAi) WBPaper00064339
- ndx-7 (Putative nudix hydrolase 7): (RNAi) WBPaper00064339
- ngp-1 (Nucleolar GTP-binding protein 2): (RNAi) WBPaper00064339
- npp-12 (BIG2 domain-containing protein): (RNAi) WBPaper00064339
- npp-2 (Nuclear pore complex protein Nup85): (RNAi) WBPaper00064339
- nrd-1 (CID domain-containing protein): (RNAi) WBPaper00064339
- pab-1 (Polyadenylate-binding protein): (RNAi) WBPaper00064339
- par-1 (Serine/threonine-protein kinase par-1): (allele) WBPaper00001032
- par-2 (RING-type domain-containing protein): (allele) WBPaper00001032
- par-3 (PDZ domain-containing protein;Partitioning defective protein 3): (allele) WBPaper00001032
- par-4 (Serine/threonine-protein kinase par-4): (allele) WBPaper00001032
- par-5 (14-3-3 domain-containing protein;14-3-3-like protein 1): (allele) WBPaper00005079
- par-6 (Partitioning defective protein 6): (RNAi) WBPaper00064339
- pif-1 (ATP-dependent DNA helicase;ATP-dependent DNA helicase PIF1): (RNAi) WBPaper00064339
- pop-1 (Protein pop-1): (RNAi) WBPaper00064339
- ppfr-2 (Protein Phosphatase Four Regulatory subunit): (RNAi) WBPaper00064339
- psf-2 (putative DNA replication complex GINS protein PSF2): (RNAi) WBPaper00064339
- rab-8 (Ras-related protein Rab-8A): (RNAi) WBPaper00064339
- rpl-30 (Large ribosomal subunit protein eL30): (RNAi) WBPaper00064339
- rpl-31 (Large ribosomal subunit protein eL31): (RNAi) WBPaper00064339
- rpl-4 (Large ribosomal subunit protein uL4): (RNAi) WBPaper00064339
- sec-12 (WD_REPEATS_REGION domain-containing protein): (RNAi) WBPaper00064339
- serr-1 (Serine racemase): (RNAi) WBPaper00064339
- skr-1 (Skp1-related protein): (RNAi) WBPaper00064339
- skr-2 (Skp1-related protein): (RNAi) WBPaper00064339
- smg-1 (Serine/threonine-protein kinase smg-1): (RNAi) WBPaper00064339
- snx-3 (Sorting nexin-3): (RNAi) WBPaper00064339
- spcs-1 (Signal peptidase complex subunit 1): (RNAi) WBPaper00064339
- stn-1 (Syntrophin-1): (RNAi) WBPaper00064339
- suco-1 (SUN domain-containing protein): (RNAi) WBPaper00064339
- sut-6 (FHA domain-containing protein): (RNAi) WBPaper00064339
- swsn-9 (Bromo domain-containing protein): (RNAi) WBPaper00064339
- syf-1 (Pre-mRNA-splicing factor SYF1): (RNAi) WBPaper00064339
- T22C1.1 (UBR-type domain-containing protein): (RNAi) WBPaper00064339
- T23G11.4 (Hepatocellular carcinoma-associated antigen 59): (RNAi) WBPaper00064339
- T23H2.3 (Transcription termination factor 2): (RNAi) WBPaper00064339
- T25G3.3 (60S ribosomal export protein NMD3): (RNAi) WBPaper00064339
- tat-5 (Phospholipid-transporting ATPase;putative phospholipid-transporting ATPase tat-5): (RNAi) WBPaper00064339
- tct-1 (Translationally-controlled tumor protein homolog): (RNAi) WBPaper00064339
- teg-4 (Splicing factor 3B subunit 3): (RNAi) WBPaper00064339
- thoc-3 (WD_REPEATS_REGION domain-containing protein): (RNAi) WBPaper00064339
- tmed-3 (GOLD domain-containing protein): (RNAi) WBPaper00064339
- uba-2 (SUMO-activating enzyme subunit uba-2): (RNAi) WBPaper00064339
- ubc-25 (Ubiquitin-conjugating enzyme E2 25): (RNAi) WBPaper00064339
- unc-37 (Transcription factor unc-37): (RNAi) WBPaper00064339
- usp-5 (Ubiquitin carboxyl-terminal hydrolase): (RNAi) WBPaper00064339
- Y105E8A.14 (E3 ubiquitin-protein ligase): (RNAi) WBPaper00064339
- Y23H5B.5 (U3 small nucleolar RNA-associated protein 15 homolog): (RNAi) WBPaper00064339
- Y34D9A.7 (PSP domain-containing protein;PSP proline-rich domain-containing protein): (RNAi) WBPaper00064339
- Y47D9A.1 (Nucleotidyl transferase domain-containing protein): (RNAi) WBPaper00064339
- Y71F9B.2 (Phosphatidate cytidylyltransferase, mitochondrial): (RNAi) WBPaper00064339

Further genes annotated to more specific terms (50):
air-1 atad-3 cin-4 cyb-3 cyp-31A2 dli-1 dut-1 gpr-1 gpr-2 hel-1 ima-2 K07C11.11 let-99 lig-1 lin-5 lrr-1 math-33 mcm-3 mcm-5 mcm-6 mcm-7 mei-1 mel-28 mesp-1 mex-6
mpk-1 npl-4.1 npl-4.2 npp-1 pold-1 pri-1 pri-2 puf-3 ran-3 rfc-1 rfc-3 rfc-4 rnr-1 rnr-2 rpa-1 rpb-11 rsa-1 sds-22 sld-2 smc-4 T04A8.7 T24C4.5 taf-5 top-2 zyg-11
